Organism: Homo sapiens
Source: Probes & Drugs

Targets (4):
- AMPC: biochemical pActivity 5.05
- ATM (ATM serine/threonine kinase): biochemical pActivity 4.4
- CYP3A4 (cytochrome P450 family 3 subfamily A member 4): biochemical pActivity 4.4
- FOLP: inhibitor; drug target

Compound: SULFAMETHAZINE
